Relations of Homo sapiens MT1DP in curated interaction databases, through Pathway Commons

MT1DP interacts with KRTAP10-5 (IntAct/BioGRID) [PMID 25416956]; KRTAP10-9 (IntAct/BioGRID) [PMID 25416956]; MEOX2 (IntAct/BioGRID) [PMID 25416956].